# SNX11

Organism: Homo sapiens
Source: miEAA, NPInter mature

microRNAs (10):
- hsa-miR-146a-3p
- hsa-miR-151b
- hsa-miR-188-3p
- hsa-miR-1972
- hsa-miR-205-3p
- hsa-miR-20a-3p
- hsa-miR-33a-3p
- hsa-miR-33b-3p
- hsa-miR-4327
- hsa-miR-586
